Organism: Homo sapiens
Source: Harmonizome dataset PFOCR Pathway Figure Associations 2024
Set type: pathway
Association: protein-pathway associations extracted from figures in published literature
Measurement: association by literature curation

Genes (12):
- STAT3 (signal transducer and activator of transcription 3)
- TRAF2 (TNF receptor associated factor 2)
- BAX (BCL2 associated X, apoptosis regulator)
- KLC1 (kinesin light chain 1)
- HSF1 (heat shock transcription factor 1)
- DAXX (death domain associated protein)
- CDC25A (cell division cycle 25A)
- AKT1 (AKT serine/threonine kinase 1)
- ATF2 (activating transcription factor 2)
- DUSP19 (dual specificity phosphatase 19)
- GCK (glucokinase)
- APP (amyloid beta precursor protein)

Set: PMC3181439__F1
Jun N-terminal kinase signaling pathway (Pathway Figure Optical Character Recognition, )
Study: PMC3181439
Link: https://pfocr.wikipathways.org/figures/PMC3181439__F1.html
